# laryngeal disease

Organism: Homo sapiens
Source: Harmonizome dataset DISEASES Text-mining Gene-Disease Association Evidence Scores
Set type: disease
Association: gene-disease associations from automated text-mining of biomedical literature
Measurement: association by text-mining

Genes (38):
ATP12A, ATP4A, LVRN, MUC15, DNASE1, PGA4, PGA3, RNF34, POMP, SEPTIN4, HRH2, ZFPM1, B4GALNT2, KLHL27, POLI, WIPF2, NOTCH1, CD79A, HSF4, CD68, NDUFS7, GP5, ATF3, FOXL2, EPX,
MCM8, MUC6, MLN, LAP3, CTSB, CYP2C19, SMUG1, MGP, F2, DNAH8, KRT19, POMC, CRP
